Organism: Homo sapiens
Source: Enrichr library ARCHS4 Tissues
Set type: genes most highly and specifically expressed in a cell line or tissue across uniformly processed public RNA-seq samples
Resource: http://amp.pharm.mssm.edu/archs4

Genes (2315):
CSTF3, KIAA0586, KHDRBS2, G6PC1, SNCAIP, NEUROD4, MDM2, RPS4Y1, HSP90AB1, FLRT2, PBRM1, HMGA2, SGPL1, KIF5C, ZNF117, MDM4, SPATA17, GABRB3, ADGRB3, DLX5, TCF7L1, CNOT2, MAGI3, TNRC6C, SKA1,
SMC1A, ERVW-1, CDK1, ZNF66, DPYSL2, POGZ, MARCKS, EIF4EP1, IPO5P1, ZNF382, NCOA6, CEP135, CENPW, DDHD1, NKAIN1, TUBA1B, AGO2, PRRG3, KAT7, TICRR, RASAL2, RPS15AP12, STC1, CCDC30, HLA-V,
EPHA7, TRMT9B, CDO1, STOX2, EYA4, AKT3, PHLPP1, PAFAH1B2, MARCKSL1P2, VEZT, SPMIP11, ZNF570, HERC2P5, DPY19L3, SOX11, SLC1A2, MOB1B, CNGB3, FAM133B, EPHB1, CLRN1, ENHO, TNRC6B, STX8P1, UEVLD,
FOXG1, ICA1L, TRIM73, ZFPM2, TULP3, JAG1, PRKAA2, SLC16A9, CCAR1, DTL, PLEKHA3, ZNF22, CCNT1, HEATR6, F2RL3, METTL8, ZBTB10, USP37, RGMB, CTNND1, MSH6, NUSAP1, SPECC1, MGA, MTF2,
UBE2V2, FAM110D, RAI14, CTNND2, NUCKS1, HAT1, SYNJ2BP, PGBD2, FBXO48, ZNF254, KNTC1, POU3F4, TTC28, ANKRD20A2P, E2F2, RIN2, HEPN1, DMTF1, KIF21A, TGFBR1, DNMT3A, AS3MT, ONECUT3, CEP112, DNAL1,
PFN2, GNRHR2, LCOR, ITGA2, IGF2BP3, NUP37, TCF4, MSL1, MTARC1, ARID1B, DNAH11, LRCH2, PARD3B, ZBTB8A, SENP7, GPR83, COL4A5, TP53, PDGFC, KIF3A, CENPI, REST, FAM13C, FKBP3, BMPR1B,
CCDC80, SPATS2, NFIA, DLL3, APELA, INO80C, SLC16A2, CMC2, ROBO2, ZNF253, AIF1L, FRMD5, KIAA1549L, PRR13P2, SHISAL2A, MSI1, PGGT1B, CHD9, KIF20A, FGFR2, TSPAN3, LIMCH1, ZNF423, ZNF730, TYRO3,
ZFHX4, DPYSL5, DACH1, PPP1R9A, ZNF8, GLCCI1, CCDC77, FOXP2, CIP2A, IGDCC4, MCM10, GABPB1, PRKD1, LYSMD1, HYKK, FAM110B, MTRNR2L12, PAFAH1B3, UBE2Q2P2, NSG2, SNX27, RB1CC1, PHF20, ZNF93, GPR137C,
HNRNPA1L3, TPTE2P2, LRRTM4, FSTL1, ZIC3, NOVA1, SRGAP2, SAR1A, SLITRK5, MTCL3, SYT14, ALPK1, ALDH7A1, XKR9, NT5DC2, MPHOSPH9, MYO6, SCN3B, NDN, HJURP, INPP5F, ELAVL2, BCAN, RAX2, IZUMO2,
XRCC5, MIB1, PGAP1, GAPDHP62, ZNF486, LONRF2, ABCC9, CTTNBP2, VAT1L, GRM6, DIXDC1, AADACL3, TIA1, HIP1, OPHN1, ATP1B2, LSAMP, ZNF713, EYS, ST8SIA5, WSB1, SRGAP2B, RIC3, MORF4L2, HES1,
PLPPR1, ACAT2, RAP2A, HYDIN, ARID2, ADGRV1, DBF4, FSD1L, RBM25, DENND2A, ERV3-1, ANP32E, DCAF16, PHYHIPL, CCDC191, STK3, SPATA31C1, ZNF250, ARID1A, EPHA4, HMGB1P5, CKAP5, VNN3P, KMT2C, MORC4,
CTTNBP2NL, PCBD2, IRF2BPL, PIMREG, IRAK1BP1, NEUROG2, CLIP3, KIF1B, PSMD14, DTNA, SNTG1, ZFP37, ARHGEF9, BCHE, ZDHHC8BP, THSD7A, ZNF462, SFT2D3, SYT6, ROBO1, GOLGA6L9, CCDC169, TET1, HSPE1-MOB4, STK33,
MELK, VAX1, PSMD12, CLN5, HOXB13, CCNB1, CLEC3A, ARHGEF40, RPL9P30, WSCD1, ARHGAP5, NUAK1, SP8, UBXN7, USP49, CPSF2, CREG2, ERC2, MIS18BP1, C9orf72, ILF2, NTRK3, SAR1B, NCAM2, FANCB,
SARNP, RC3H2, CEP57L1, GPR63, SMARCC1, PPAT, LRRC74B, MN1, CCDC82, TMSB15A, BDP1, MTPAP, PDE1A, KNSTRN, IQCK, ROCK2, HSD17B2, SMARCE1, CTPS2, CHD1, SLC6A15, SUCLG2P4, AADAT, SNRPD1, DYNLT2B,
NPAP1, ZNF385D, STK31, HBE1, TCF12, CBX5, KCNB1, FIGN, DAAM1, LRRC49, EVI5, ASCL1, NEMF, ZC3H11D, ZNF480, DLL1, DYNC2H1, EPHA5, OTX1, PSMD11, NUGGC, PRR4, FZD3, RSRC2, ANKRD36B,
DNAI4, NUP155, PGM3, ATP9A, DENND10, OR13C1P, CCDC125, ANTXR1, CDC7, FAM107A, MMS22L, WIPF3, UBE2E3, SMC5, CDH4, ATAD5, NHLH1, UFSP2, PTK2, ADH4, GPM6B, PUM2, CNEP1R1, SOX1, LRP6,
USP7, OPRD1, BEX3, SRGAP1, RBBP4, DMRT3, FMNL2, GPC6, LINC00598, ZNF260, TMEM68, UBN2, FLRT3, SLC1A3, PRTG, PPIP5K2, PAAF1, WNK3, ADAM3B, FUBP1, SETD5, ZNF568, HACD3, ZNF268, NME7,
LZTS1, TRPS1, WFDC1, INSL6, FLVCR1, KCNQ2, PLEKHG4B, NR2E1, PAK3, EFCAB3, KBTBD6, CFAP69, GEN1, ALG14, KCNA7, HAUS1, PDE10A, ELAVL4, SMC2, ACYP1, SLAIN1, BAZ2B, SKA2, UNC80, KIF3B,
MID1, ANKRD26, KIAA1586, CCDC88A, PXDN, PDE6A, TMEM178B, AFDN, ANKRD36BP2, TMC2, DPP10, REXO1L1P, AP3B2, RNF157, CECR2, ESF1, PCNX4, KIN, MSI2, PTPRK, SLC9A4, SOX6, BEAN1, ELOVL6, FJX1,
NXN, EPPIN, EIF4E, USP33, MYT1, MAPDA, ARL17B, RPS6KA5, PHF14, HEY1, AKAP6, NBPF2P, TECRL, TRIM72, HNRNPH1, TUBB3, POLE2, DCLK1, ANGPTL1, ID4, CSNK2A1, NLGN3, CBX2, LIFR, FAT1,
CA6, TMEM67, SLC35F1, HERC2P9, NDP, CHRM5, ILDR2, RGS6, NBPF26, DLG1, RFC3, AMER2, NCAN, TLK1, ZFYVE16, PLOD2, CCDC181, IL17RD, ZNF738, SLC4A8, IFT38, CXXC4, LUC7L3, LGI1, CDH2,
SLC10A4, GTSE1, WDR35, CDCA7L, EML6, FOXRED2, CNTNAP3B, RTKN2, SMOC1, GTF2F2, TUT4, RYR3, ZEB1, FRG1HP, ZMYM4, OTUD7B, FAM181B, MPPED2, OLA1P3, MUC15, ANKHD1, FRRS1L, TMEM106B, ZC2HC1A, EIF5AP2,
MAP9, RPS15AP6, SPC25, ITGB8, ADH5, MCF2L2, S100PBP, FBXO5, SFRP2, FBXO15, HTN1, PNMA8A, CHD7, MAB21L3, SLC38A1, ZNF620, KCNK10, AMD1P3, VLDLR, NADK2, TOGARAM2, KLRD1, GPC3, ARX, SLC4A7,
ZNF493, TPD52L1, ANKS1B, HELLS, EPS15P1, LRRC17, TMEM232, PTGIR, DLX6, HDAC2, QKI, CNKSR3, CENPE, ZNF561, RUFY3, RHOJ, ZWINT, EFR3B, CCDC144A, CASP2, SETBP1, CEP295, TCERG1, ACVR2B, PUM1,
SYT1, TSPAN6, LRRTM2, LHX2, SPC24, PROM2, WDHD1, LRRIQ1, NBPF15, RFX2, XAF1, RRM2, IFT81, CFDP1, KRT17P7, WDFY3, ZNF625, ADAMTS16, CNTLN, GAD1, ANKRD20A19P, YIPF6, KCNJ14, NCKAP5, INIP,
TMCC1, NOPCHAP1, PHF21B, ZNF471, GPR155, BCL11B, LIX1, FEZF1, GPRC5B, CENPK, KMT2A, TIAM2, ADAM3A, LRRC4C, RBMX, ZNF695, TUB, ZNF121, BICD1, PLEKHG1, TMEM98, PPP1R42, TMEM170A, MEIS2, MYO3A,
UBE3A, JMJD1C, UCHL1, ZYG11B, WASF3, CEP152, KLLN, NOP56P1, SEMA3A, PHF6, HNRNPA3P11, SULT1C5P, HAMP, HEATR4, UBE2C, TSPAN5, ZNF429, GMNN, FADS1, NEUROD6, PCDHGC3, PNMA2, SETD2, HDAC9, PLIN5,
PAK5, CRB1, LNPK, BMERB1, CKAP2, RFTN1P1, NETO2, XRRA1, ANKRD36C, STRN3, LRP1B, FANCD2, TTC3P1, PCNA, WNT3, SLC22A16, SRSF11, GINS4, GAS1, PSRC1, PTGR3, ATF7IP, NHSL1, PRXL2A, CCDC184,
MC2R, HNRNPA0, PON2, NLGN4Y, KIF4A, LRRC57, ATP5F1AP10, LDHC, CDH10, TOR1AIP2, HMGCR, PHAX, RBFOX2, STOX1, ZNF99, KCNV1, CSMD2, RORB, PLEKHA5, SPATA6L, SLC13A5, ZIC5, H3P6, CHMP1B2P, MDS2,
POU3F3, CEP290, CPEB1, TBC1D8B, FAM117B, HTN3, NEIL3, MDH1B, NSMCE2, ARNT2, ZNF233, RPL18P10, CTCFL, HAUS8, GPR37L1, KNOP1, ATL1, NPIPA8, ZNF670-ZNF695, USP54, GPATCH2, CCL22, KLHDC8A, CFAP206, BEX1,
EMX1, CA12, TTC6, SPTLC3, GTF2H2B, NCAM1, ITSN1, HLA-DQA1, SREK1, LRRN1, ZNF84, CYP1A2, FRYL, CDCA3, N4BP2L2, TRIM13, TFAP2C, SMARCA5, CEP170, BTBD17, PSPN, BRAFP1, MYO10, LSM5, ATP5PBP1,
CDH12P2, NANOGNB, ZNF543, SBF2, CEP57, ZNF300P1, ENKUR, TRO, MLLT10, HMGCS1, FAM221A, ST6GAL2, JPT1, CACNB4, RHOBTB3, ZNF711, POLR1A, MARCKSL1, GLI3, ZNF26, KLHL7, RAD51C, CAMSAP2, RSF1, CDH6,
DCLK2, SBK1, SHOX, ADGRF1, RAD52, ZNF91, GPR22, PYGO1, CFAP251, PRDM16, CTNNA1, INTS6, BAZ1B, MIPOL1, RNMT, FAM76A, ABI2, ETV5, CKB, CSRP2, BASP1, CREB1, ACRV1, TCEAL9, ZNF445,
ZMAT1, SCG3, SKIDA1, ZNF969P, BMS1, BRCA1, UHRF1, PPIG, KCNE1, CDC25C, USP3, DCDC1, GLYATL1, ZNF662, DNER, HNRNPA1P54, SHC3, KPNA2, SPINK9, ATAD2, LSM8, MTRNR2L1, DCUN1D1, DCT, EFHC1,
RBBP6, VPS13B, ZNF333, COLGALT2, CATSPERB, MNS1, CENPN, CYSLTR1, SLC34A2, GSTO2, ESCO2, MGAT4EP, PPM1E, AASDHPPT, IARS2P1, DSG3, KYNU, GOLGA4, HNRNPR, SET, SACS, EIF4G3, CFAP92, GPR161, DLG5,
FAM47E, TTC3, CDC20B, CCDC167, TTLL7, AUTS2, DRC8, CYP46A1, LIPG, TIMELESS, DPY19L2, RSPRY1, CYP4F11, RPL35AP23, TBL1XR1, SH2D6, PLPP3, CDH12, GPR4, ZNF518B, SRP9, TP53BP1, SLC12A2, OR7E59P, TRIB2,
BRIP1, SEPTIN3, KIAA1549, DNAJB7, GNAI3, TAS2R12P, FMN2, PEAK1, MTHFD1, FDFT1, PAICS, NDRG4, USP34, FTO, PCDH10, NBPF19, ADGRA3, BSND, ACTG1, POTEC, ZIM2, CKS1B, MLLT11, LECT2, SANBR,
KMT2E, SSTR2, CNR1, ZNF638, ARL10, GDPGP1, NBPF9, NEXMIF, ZNF521, AFF2, CACNB2, LEMD1, SYCP1, ZFP14, CADPS, ZNF887P, ATP9B, KPNA6, ADNP, WWTR1, TVP23CP1, LHX9, FUT8, PCLAF, SCUBE1,
BBIP1, ZFR, ENC1, SMU1, GRIA2, RSRC1, TPI1, RBPJ, RPL21P28, BEST3, SRRM4, DLG2, NAA15, CDKN3, TMEM212, GABBR2, SLC5A3, WTIP, PSAT1, LDHAL6CP, OR11A1, RPL35AP31, FANCM, NHLRC2, XPNPEP3,
KLF12, H3-3B, CCNB3P1, U2SURP, C2CD3, ZNF677, PPIL4, SCAPER, CTTN, CADM2, GLYATL1P1, ATP6V1G1P7, NLGN2, ACER1, RTN1, ASZ1, ANKIB1, GNAO1, ST6GALNAC5, CENPU, DOCK7, LRRC7, SORBS2, CADM1, ZBTB20,
IFT22, DCTN4, CELF2, LHFPL5, RSPH14, CPNE4, KIF6, EPN2, H2AZ1, ACVR2A, LYRM2, MIER1, QSER1, SIX3, SLC22A25, TSPYL1, ARB2A, GSTM3, RACGAP1, IGF2BP2, FGF23, PPP1R12A, ANKRD17, ZNF492, ZNF441,
NEDD4L, BOC, GPR158, ZNF774, UGT8, ZNF850, PSD3, B3GALT1, GRAMD4P3, SHISA9, SLC6A1, SZT2, NAV3, ZNF516, SOX3, SFT2D2, PIAS2, NEK4P2, AGO1, KIF18A, NDUFA5P11, KCNMB1, NPHP1, PDS5B, ZFP42,
CRK, DFFA, HMGB1P41, UPF3B, HSP90AA2P, RALGAPA1, KRABD1, DMD, CDON, FAT4, CRMP1, CHEK1, PTPN3, NEDD1, CDC5L, MGAT4C, KDM5B, TRA2A, EGFEM1P, CTSLP2, CENPF, MYO3B, MAPT, SESN3, MS4A10,
MARCHF6, LAMA1, NR1I3, SCUBE3, GDAP1, FGD4, CAMKV, RPAIN, CSMD3, ACTG1P9, ADD2, SHPRH, BBX, TNKS, NES, ACBD7, NECTIN4, S100B, NEK2, SCD5, SRSF12, LHFPL6, RGR, FHOD3, BZW1,
FAM111B, NUDT10, RPS5P2, GSTA4, GINS2, PARD3, L2HGDH, UBTFL11, KAT6B, ZBTB8B, SLCO5A1, ZNF37BP, SULT1E1, AEBP2, ZPBP2, PKIA, UNC13C, E2F5, GSX2, TACC2, YWHAE, ANKRD10, NUDT3, SMG1P4, TPR,
LRRC40, IQCF3, RUNX1T1, CFL1P1, NKAIN3, TUBGCP4, PCYT1B, DDX3Y, PUS7L, PSMC6, ZNF618, REEP3, LDHB, NANOG, FABP7, GDF11, RAP1GDS1, GPM6A, ATP8B3, DACT3, MCM3, GGNBP1, ANLN, PDE9A, ZNF780A,
FEZF2, NAP1L1, H3C3, NDST4, MSH2, ST8SIA1, PSMD10P2, ZNF812P, DTWD1, APBB2, PRH1, H3C2, NCKAP1, MORF4L1, PES1P2, HES6, IQGAP3, SLCO1A2, ORC4, PCDHA4, FBXL7, PINLYP, DLGAP5, PTPN4, ST8SIA2,
PEG3, CALM2, TOB1, BPTF, NCAPG2, TNFRSF19, CKAP2L, MYEF2, UBE2G1, LSM12, DPYSL3, DPPA3, CFL2, PAPOLA, ALMS1, RWDD4P2, NME1, RNF152, RDX, MBD5, CLEC17A, PHACTR4, ZSWIM6, PHACTR3, CLSPN,
POTEH, TMPRSS11B, RTN4, CKS2, HACE1, PTMAP5, FBXO11, SLC35E3, TSPYL3, CENPM, CDCA8, MMACHC, DCUN1D4, RRAGD, ATAT1, TPH2, CYP27C1, HDAC1P2, LRRN3, MYH10, APPBP2, POU5F2, ASPA, RBM28, B3GAT2,
FERMT2, KLF8, LRRC3B, SKINT1L, ZFP36L1, ASB3, BRINP3, SCART1, ZNF483, HCAR1, CBR4, KCTD1, ADAM32, FAM234B, PRR11, WDR17, CSRNP3, BOD1L1, ADGRL2, ODF2L, LRRC10, ZNF826P, TIGD1, DPP6, CC2D2A,
P2RX5-TAX1BP3, COL9A1, SEMA6A, BUB1B, SMAD2, ARHGAP19-SLIT1, GINS1, ZNF781, USP22, SHROOM3, CYP3A5, FREM2, ZIC4, MAPK10, ZFAND6, RGPD6, NF1, TCAF1, MASP1, HMGN3, AXL, PKN2, MND1, GULP1, RAB8B,
FAM181A, TRIM24, ELOVL2, FGFR1, EPS8, TJP1, SEPTIN11, ZNF793, NPFFR1, PHLDA1, ANKLE1, CCDC15, SCN1A, ASPM, SPIRE1, GLB1L3, DCBLD2, EFNA5, SORCS1, ZNF280D, IP6K2, TMEM35A, CSNK2A2, TNFRSF9, PTGFRN,
MACF1, MCOLN3, ING3, SLIT2, ANAPC15, FCRL5, POU2F3, TMEM105, SNAPC3, HPF1, GRIK3, H1-4, CNTNAP2, ANK2, RPAP2, NUP50, MSANTD3-TMEFF1, CCDC171, DNA2, IFT88, NRCAM, AGAP1, GJA1, H1-5, CFAP221,
ZNF430, MCM4, SFTA3, KATNAL1, TMSB15B, CALD1, CEP89, MAP6, DST, HYAL4, ZNF37A, NAV1, PMP2, NBEAP1, SOX12, BCL11A, CPT1C, BEND3, BCDIN3D, ABCA1, TMEM40, PCDH7, THUMPD1, MTND4P30, LTBP1,
PEG10, DNAJC18, PDK1, PCDH9, MTRNR2L6, SMARCAD1, CA14, PTCHD1, NBPF20, ANKRD45, E2F7, TCTN1, DLX1, ETV1, KATNBL1P3, NBEA, ZNF43, WFDC11, RO60, HSPA4L, EPHB2, HERC2P8, ARHGAP21, NSD2, STRC,
GLDC, ASTN2, CSTPP1, PCDHGA10, JAM3, CDR1, TMEM200C, ZNF704, ST18, PLCE1, FER, KIF15, HIF3A, KCNJ10, TBC1D24, TERF1, TEX9, ANKRD20A1, BTF3L4, DCHS1, CXADR, ASCC1, TM2D3, CDC42BPA, RANBP17,
CDK2AP1, NECTIN3, ZBTB43, LRRC37A14P, TPRXL, MOB3B, GNG4, SLC39A6, MCPH1, RFTN2, ACOT11, EFS, PARP2, LIN28B, HMGB1, TERB2, SYNE2, BCLAF1, TPX2, TLE1, SFPQ, NRXN3, NUP107, PI15, LRP8,
FAUP2, SLC1A6, HLTF, ARID4B, MAGED4, FUT9, SGO2, KIAA0232, NKX2-1, MEIOC, YAP1, CENPV, GSTCD, TUBB2B, MAGI2, ANKRD40, CA5A, ZNF791, EEF1DP5, OR8S1, IDI1, LCLAT1, SYT11, TFPI, LRIG1,
CNOT7, CEP43, TBR1, NKTR, PGAM1P9, ZNF556, TOP2A, MPPED1, DRAXIN, NASP, SUCLA2P3, DIAPH3, EXTL2, NLRP8, IAH1, ANKRD36, GTF2H2C, EFCAB5, SFXN1, ACSL6, TMEM213, TMPO, NBPF14, FAM161A, TSPAN10,
PTPRF, GPATCH2L, VCAN, OR1L6, LAMA4, STON2, CEP78, PPFIA2, PGBD4, CFAP54, FRMD4B, RIMKLB, C2orf92, PTPN14, PXYLP1, ARK2C, CBX1, TMEM41B, BUB1, SOX21, RPS4XP5, ZC3H13, PCDH19, ZEB2, OTUD6A,
ARHGAP11A, TAL2, NNAT, STMN4, GOLIM4, NBPF10, PRRC2B, SUPT20H, RPL17P19, ZSCAN30, CEP95, SGCE, THAP12P9, XKR5, TULP4, ZNF649, TUBB, GRB10, BLM, SIGLEC8, CDKL5, TCAF2, ZNF300, VEPH1, EFNB2,
PACRGL, PCDHGA1, RASEF, TRIM2, CDH7, DEPDC1, NFIB, EYA3, RPL17P50, CSPP1, AURKB, IGFL2, TCEAL7, SYTL2, ZNF624, RAP2B, SALL3, CELSR2, FBXL2, MYLK3, TBC1D32, PLCH1, PRKDC, PGM5P2, AASS,
EMX2, TEKT2, C4BPB, ALG11, ALDH6A1, HNRNPDL, SHC4, SUV39H2, CCDC38, ZNF608, TTLL5, CLCN3, TAS2R4, SQLE, SHH, PLEKHH2, GSG1, PROX1, FCRL2, ZNF519, GOLGA2P9, SPAG5, TCF23, CEP97, ZFP82,
NUDT11, RPE65, LRP4, SLC16A1, SLC17A6, OPRM1, CAP2, KCNQ3, NLGN1, IYD, RPL9P32, MCM7, MRPL42, PCMTD2, NDC80, SHISA2, CDKAL1, KIAA0408, DCP2, TTK, SRGAP2C, TTYH1, SALL1, JAM2, CRX,
PTCH1, GTF2IP7, MTAP, GALNTL5, SCRG1, B3GAT1, NYAP2, EML1, TMEM33, DCC, HELB, RAD51AP1, TIAL1, CNN3, PATE4, TEX15, SRP9P1, CCDC34, KCNE4, KIF23, SUGT1, ELAVL3, GPC4, CCDC160, CLASP2,
NOL4, SRSF10, TUBB2A, ADAMTS3, IPO9, UBXN2A, TEAD1, TMEM132B, DLK1, ANK3, RBBP8, BPHL, DHX9, GPRASP3, PLK4, GADL1, CALU, XPR1, SDCCAG8, ZNF426, PAX6, DENND2C, FZD8, MTRNR2L8, PTPRG,
NCAPH, ZNF891, HMMR, EIF2S1, THOC2, CLLU1, GRIA4, PALLD, MIXL1, BNIP3L, SOD2, KIAA1328, UGGT2, BRD4, TSC22D2, AKAP9, PTN, KCTD6, BOLA2P3, HP1BP3, NUF2, KLHL9, NXPH1, GAP43, VGLL3,
NDUFB10P2, FSIP2, AFG2A, RAD54B, APOOL, FARP1, NEDD4, HMGN5, DLX2, ZNF518A, ZNF98, AGO3, MSMO1, DZIP3, SEMA5A, PURG, CMSS1, PDZD7, TUBA1A, ENO1P2, USP47, SLC44A5, PAXBP1, EDNRB, ZBTB18,
CAMK2D, DDR1, ZNF195, SORBS1, SEC14L6, IDH1, CNGB1, VEZF1, EPHA3, CLU, DLGAP1, TMEM97, KCNJ6, DCX, RAD21, SLC39A10, SOX2, TCF7L2, ASB18, CRISPLD1, SENP5, PCDH17, UGT1A1, OMD, SRPK1,
BLOC1S6, ZNF726, ZDHHC15, PRDX2, LRRTM3, DAB1, WDR19, SLC24A2, ANKRD12, XRCC6P4, PLEKHD1, LRRC37BP1, DDX52, ZNF284, TRIM9, CIMIP2A, HSD17B7, RNFT2, TMTC3, SULT1B1, COL11A1, UBE2W, RNF222, MTCO1P19, CORO1C,
NSD3, ZNF605, EFCAB6, ZMYND8, EMP2, CIBAR1, STON1-GTF2A1L, KIFAP3, MAPK6, GNG3, ZNF562, SIPA1L1, SULT1C4, TMEM256P2, DDAH1, FAM228B, PGBD1, GRIN2B, DCLRE1C, OR7D2, FAT3, SIAH3, CDCA7, RNF182, COL4A6,
MYORG, MBOAT2, ZNF644, ABCA9, ADAM9, SRP14, THOC1, CCDC18, RBM4, COL8A1, SKIL, PTPN13, GLIPR1L2, BRWD1, PRKCA, RAB3B, CLASP1, SRR, CACNG8, ARRDC3, UGT1A7, RND2, ZFP30, ZNF451, CORO2B,
REV3L, PJA2, KCTD19, MAP3K13, CCDC122, COLEC11, SALL2, ADAMTSL3, ZNF827, BROX, MCM8, HMGB2, PPP2R2B, UBE2T, ZNF680, SKP1, VRK1, C8orf34, PIANP, SYNCRIP, SMARCA1, MKI67, RGPD5, ZNF555, CYP4F8,
N4BP2, PCDHB1, KIF14, H4C3, AKAP12, CEP41, NKAIN4, POLR2J3, YWHAZ, MAPK1IP1L, FRK, BCL9, NPIPA5, EPM2AIP1, LRRC37A2, IL1RAPL1, RND3, KIF5A, CCDC144CP, SFRP1, PRC1, ARHGAP11B, BRCA2, MKLN1, USP31,
CCDC148, SLC24A5, CENPC, ERBB4, SRD5A1, CWC27, HIPK2, ATCAY, POU3F2, SLC30A4, MTHFD2P1, ADAMTS6, VPS35, PKD1L2, EHBP1, MAP1A, GAS2L3, PTPRD, ZNF460, SINHCAFP1, SEMA6D, PRDM5, LBR, H2AZ2, TAC4,
LRRC69, WTAP, KIAA2012, AHI1, DHX40, CEP162, EXOSC6, KCNT2, TAOK1, PPP6R3, SNRPG, NDUFA9P1, GRIA3, OR4A14P, DGKB, STRBP, MYCN, EZH2, YWHAQP5, FAM184A, ARHGEF26, MRPS21P3, ZNF431, SGO1, KIDINS220,
KLHL23, SDCBP, GNAZ, TMEM47, TRIM36, KHDRBS1, STXBP4, BMPR1A, USP9Y, SGCB, FBXO36, RPL12P24, NEGR1, GRIA1, AKR1B15, ZNF326, GOLGA2P11, BRD8, BTG3, APC, KDM5A, C1QTNF9, KIF1A, NREP, ZNF292,
KLHL28, SERF1B, ADCYAP1R1, RAB30, SRSF3, POU2F1, LRIG2, GGT6, TMEM45A, DENND5B, CCDC66, CACNA1A, HSBP1, UGT2A1, BIRC5, MAP4K4, SCHIP1, ARL3, CNGA3, NDUFC2-KCTD14, RRM1, PSMB5, ADGRG1, ADGRL3, CYSLTR2,
ZNF626, CERS5, CRYZL1, ABAT, DNM1P51, ACSM2A, SLC3A1, CRIP2, ECT2, IGF1R, ADRB3, UBA6, PRDM14, CPE, MEX3A, NOTCH3, HMGB3, BARD1, STMN1, CLCN3P1, ZNF667, MKI67P1, TENM4, AMOTL1, CCDC14,
OGA, CCDC144BP, DEPDC1B, PCDHB11, IGFL4, SEZ6L, COA1, SPAG9, NDE1P2, AMN1, ZNF557, SERINC5, GAN, RGSL1, KIAA1958, ZNF286B, ZNF532, ZKSCAN1, NCAPG, PAN3, ZNF814, CD24, DHX36, KANSL1L, TRAPPC3L,
SMC3, RILPL1, PBX1, SALL4, CBX3P3, UPF3A, NIPBL, SCIN, SLFN12L, NCMAP, CAPZA1, CSE1L, RGMA, BAG4, GLYATL1P2, CASK, LDLRAD3, ZGRF1, ETNK1, SUPT16H, MYO16, COPS8, GAREM2, FEZ1, THRAP3,
ZNF124, ZNF334, HMGXB4, PPP1R17, FNBP1L, PIK3R3, TRIM45, TAGLN3, SOX5, GGCX, TOX3, PTEN, PRKY, SLC7A9, ZNF536, SLC25A6P3, DOK5, WDR76, NXNL2, ZNF587, CDCA2, ASB4, KLHL33, CCDC138, HS6ST2,
NPY, SUMO1, NR2F1, RAN, POGLUT1, UBE2N, FXYD6, CFAP36, GLI2, ARL6IP1, CCND2, HTRA4, DYNC1I2, NHLH2, LPIN3, ZNF674, TRPM8, FAM227A, TMEM209, CENPO, OTX2, ZNF621, FANCI, VANGL2, SRSF7,
REL, CCDC90B, OCLN, ZNF107, DBT, CTNNA2, PTBP2, DZIP1, CELF5, CCNJP2, SMAD9, RFC4, LCTL, ASXL3, CBX3, BCAT1, WEE1, NSRP1, CHRNA7, SEPTIN7, EIF4EBP2, FGFBP3, ATP10B, TMTC4, GCM1,
CACNG4, ZNF347, ZIC2, ATRX, RNF180, ARHGAP32, SPEN, RDH16, EXOSC8, AMD1P4, FABP5P7, AQR, RUFY2, FANCL, CCDC150, PRKD3, ENAH, MAGED4B, CPAP, SRSF6, TNC, FOXL2NB, ASAP2, MEGF10, CACHD1,
SLF1, CCNB2, CDKL1, CCNJ, HMGN2, MMP16, KIF18B, SLC14A2, ZNF716, GALR1, MARK1, RAB3IP, NPAS3, PPP2R5E, ADAMTS4, DMBX1, EAF1, PGM2L1, CACUL1, RPGRIP1L, ZNF660, MLLT3, SLC5A1, SMC4, PCSK5,
LRRC8A, SEMA5B, G2E3, SPATA6, SLX4IP, H1-1, FAM171B, CCDC177, INTU, PTPRZ1, SOX4, HAUS6, PHIP, PLA2G4D, HFM1, MTSS1, TANC2, TRIM59, PNISR, SORT1, ZNF883, LYG2, AKR1D1, DNTTIP2, MAD2L1,
ZNF286A, ZNF135, AMBN, SBNO1, MRLN, SPARC, FOXM1, MAGED1, SMAD5, FAXC, FRMD4A, CYB5R5, TMEM237, PBK, RFX4, XRCC2, CEP350, CREB5, TEX35, EPB41L4A, ARHGAP28, HUNK, SDK2, SUZ12P1, AICDA,
CSPG4P12, ZNF665, CASP8AP2, ASTN1, DCAKD, TMEM182, AMPH, NOVA2, JAKMIP2, ZNF433, KIF11, FGF13, POLD3, MYT1L, DIP2C, RGS16, TUBAP2, NLGN4X, APOA2, RFX3, ZNF835, LGSN, ANKFN1, FAM229B, PPP5D1P,
NRXN1, HILPDA, CYP51A1, TCTN2, PRTFDC1, CLVS2, KIF2C, PABPC1P11, SFXN2, ORC6, SLITRK2, SRGAP3, CACNA2D1, ZNF714, ZC3H4, ALG10B, ZMYM2, SSBP2, HNRNPA2B1, MAP1B, ACSM2B, TTC7B, KPNA5, STMN2, WDPCP,
CHL1, PAIP1, BUB3, ATP1A2, BNIP3P17, DYNAP, MIR1915HG, RPL36P18, CSTF1, HSP90AA1, GJC1, H2BW2, ZIC1, SCD, SLC29A4, ZNF224, HLA-L, BMP7, MED12L, CHN1, CSNK1A1, RNF217, PPP1CB, PDPN, ARID4A,
SYNC, IGDCC3, DNAJC24, RBL1, INSR, KIR3DX1, NOG, MATR3, TOP2B, TMEM78, LCORL, ZWILCH, CNOT9, RMI1, IGF2BP1, MIX23P5, PTCD3, IMMP1L, MAP2, KALRN, CPN2, SOBP, ADAMTS9, SKA3, NPAT,
NIBAN3, SNRPGP10, KCNH7, TGIF1, PSIP1, FBXO21, DMRTA2, PTTG1, MTRNR2L7, PARP15, SAMD8, GATC, SOX9, TMEM236, FOXN4

Gene list: NEURONAL EPITHELIUM
